Organism: Gallus gallus
Source: miRDB v6.0
Method: targets predicted by MirTarget, scored from 50 to 100; a score above 80 is most likely real

Predicted targets, score 80 to 90 (21):
ARHGAP42, BIVM, CIPC, ERCC6L2, GPC5, LACC1, MANEA, MPP6, PHF5A, RASGRF2, RPS6KA3, SLC24A3, SLC4A9, SLIT2, SOSTDC1, TIMM22, TLL1, TPST2, WASHC2C, XKR4, ZBTB44

Predicted targets, score 90 to 100 (15):
- GOLM1 (golgi membrane protein 1)
- AJAP1 (adherens junctions associated protein 1)
- KANK1 (KN motif and ankyrin repeat domains 1)
- DPY19L4 (dpy-19 like 4 (C. elegans))
- CUL2 (cullin 2)
- P2RX5 (purinergic receptor P2X 5)
- TMEM27 (transmembrane protein 27)
- PCDH17 (protocadherin 17)
- TBC1D2B (TBC1 domain family member 2B)
- SLITRK6 (SLIT and NTRK like family member 6)
- GRIA2 (glutamate ionotropic receptor AMPA type subunit 2)
- FBXW11 (F-box and WD repeat domain containing 11)
- PHTF2 (putative homeodomain transcription factor 2)
- XRCC5 (X-ray repair cross complementing 5)
- AQP4 (aquaporin 4)

Transcript models since retired from RefSeq, score 80 or more (38):
- XM_004940143
- XM_015281844
- XM_015275736
- XM_004949222
- XM_015280177
- XM_015280168
- XM_015280180
- XM_015280178
- XM_015280066
- XM_015288389
- XM_015281338
- XM_015297072
- XM_015280179
- XM_015288386
- XM_015280065
- XM_015290041
- XM_015276826
- XM_015281336
- XM_015280152
- XM_015280182
- XM_015281845
- XM_015277946
- XM_015280166
- XM_015275735
- XM_015280157
- XM_015280167
- XM_015280154
- XM_015281846
- XM_015280175
- XM_015280169
- XM_015280165
- XM_003641852
- XM_015288390
- XM_015294992
- XM_015297071
- XM_015293595
- XM_015275310
- XM_015274645

microRNA: gga-miR-1462-3p
